SUN2
Homo sapiens, Enrichr library BioPlex 2017

Set type: proteins that physically interact with the named protein or belong to its complex
Resource: http://bioplex.hms.harvard.edu/

Genes (27):
- CAV3 (caveolin 3)
- NOP53 (NOP53 ribosome biogenesis factor)
- RAB5C (RAB5C, member RAS oncogene family)
- PIK3CA (phosphatidylinositol-4,5-bisphosphate 3-kinase catalytic subunit alpha)
- METAP2 (methionyl aminopeptidase 2)
- ACADS (acyl-CoA dehydrogenase short chain)
- PIP4K2C (phosphatidylinositol-5-phosphate 4-kinase type 2 gamma)
- COPS7B (COP9 signalosome subunit 7B)
- FBXL4 (F-box and leucine rich repeat protein 4)
- PIP4K2A (phosphatidylinositol-5-phosphate 4-kinase type 2 alpha)
- TJP1 (tight junction protein 1)
- POTEF (POTE ankyrin domain family member F)
- CSGALNACT2 (chondroitin sulfate N-acetylgalactosaminyltransferase 2)
- DHRS4 (dehydrogenase/reductase 4)
- PCDHB7 (protocadherin beta 7)
- LMNA (lamin A/C)
- BTRC (beta-transducin repeat containing E3 ubiquitin protein ligase)
- MPPE1 (metallophosphoesterase 1)
- PIP4K2B (phosphatidylinositol-5-phosphate 4-kinase type 2 beta)
- UGP2 (UDP-glucose pyrophosphorylase 2)
- CHMP6 (charged multivesicular body protein 6)
- SCARA3 (scavenger receptor class A member 3)
- ZNRF4 (zinc and ring finger 4)
- FKBP14 (FKBP prolyl isomerase 14)
- GOLGA7B (golgin A7 family member B)
- RAB5A (RAB5A, member RAS oncogene family)
- FBXW11 (F-box and WD repeat domain containing 11)
